Compound: 4-Diphenylacetoxy-1,1-dimethylpiperidinium
Species: Homo sapiens
Database: DSigDB
Evidence: PubChem bioassay activity

Targets (2):
- CYP1A2 (cytochrome P450 family 1 subfamily A member 2)
- EHMT2 (euchromatic histone lysine methyltransferase 2): Potency 6.7016 uM
